regulation of gap junction assembly
Rattus norvegicus, Gene Ontology annotations

Any process that modulates the frequency, rate or extent of gap junction assembly.

Identifier: GO:1903596
Parent terms: is a regulation of cell junction assembly
Regulates: regulates gap junction assembly
Child terms with annotated genes: negative regulation of gap junction assembly (3); positive regulation of gap junction assembly (7)
Aspect: biological process
Evidence codes: ISO sequence orthology

Genes annotated directly (1):
- Aplnr (apelin receptor): acts upstream of or within, ISO

Further genes annotated to more specific terms (10):
Ace Ace2 Agt Cav1 Cntnap2 Hopx Il1b Irx3 Mir23a Tbx5
